Organism: Mus musculus
Source: RegNetwork

Targets (246):
mmu-let-7a-2-3p Fam181a Xrra1 mmu-miR-217-5p mmu-miR-654-5p mmu-miR-34b-3p Cxcr5 Zic4 Foxb1 Ctsk Mir466q mmu-miR-667-3p Capn11 Cblb Scfd1 Fos Cacna1c Pmch Atp6v0d2 Cox7c mmu-miR-1934-5p Tnip2 Mapk14 mmu-miR-300-5p mmu-miR-216b-5p
Ppp3ca mmu-miR-34b-5p mmu-miR-3107-5p Gsk3b Hook3 Il9 1700066N21Rik mmu-miR-5624-3p Psma8 Trappc4 Ccdc22 Mir6404 Mir706 Evl Ppp3r2 mmu-miR-34c-3p mmu-miR-217-3p Abcf1 Ppp3cb Slc4a11 Med24 Mir1949 Slc26a7 Dvl1 mmu-miR-34c-5p
Ifnb1 Lifr Safb 9630013A20Rik Mtmr4 mmu-miR-6537-3p mmu-let-7a-5p Chd8 mmu-miR-335-5p Mir5114 mmu-miR-449c-5p Nr3c2 mmu-miR-543-5p Rnf113a2 Mir297c Il2 mmu-miR-300-3p Plekhg3 Mir3963 Fap Pten mmu-miR-5621-5p Fntb mmu-miR-1934-3p Napg
Gata2 mmu-let-7c-2-3p mmu-miR-495-5p Mapk13 mmu-miR-30b-3p mmu-miR-208a-5p Mir5123 mmu-miR-666-5p Mafb mmu-let-7b-3p mmu-miR-449b mmu-miR-495-3p Rgs10 Mir378b Pcbp2 Ppm1d mmu-miR-666-3p mmu-miR-3104-5p Csf2 Bahd1 Rgs16 Ehbp1l1 mmu-miR-1b-3p Hoxa5 Vim
Tnf Lrrc41 Zfp654 Hey1 Lrrc7 Mir1900 Smim3 Ankmy2 Net1 Mir5100 Mir681 Tmem14c Mir5101 Actl11 Fbxo2 Cry1 Mir6379 Mapk12 Zeb2os Mir6394 Tnfsf11 Chp2 Tmco1 Pcdh12 mmu-let-7b-5p
Armcx1 BC030336 Capn6 mmu-miR-670-5p Prmt8 mmu-miR-376b-5p Uso1 Pou6f2 mmu-let-7c-5p mmu-miR-7b-5p Fbxw7 Il10 Csrnp2 mmu-miR-449a-3p Mapk11 Satb1 Tead1 Ccn4 Mir496b Gse1 Id2 Slc75a1 Gja5 mmu-miR-30b-5p Pcnx3
Mir6238 Tnfrsf1a Pcdhb16 Il1rapl1 Snw1 Usp3 Pcdhb15 Src Hcrt mmu-miR-1b-5p Nfatc3 4930413G21Rik Col16a1 mmu-miR-3471 Or6c66 mmu-miR-6537-5p mmu-miR-667-5p mmu-miR-1186b Mir6341 Fsip1 mmu-miR-335-3p Spmip7 Hoxb5 Gpld1 Ppp3r1
Fgf12 Inhba Ubc AY074887 Mir6369 Ptgds Ppp3cc Tom1 mmu-miR-3097-3p Arl6ip5 mmu-miR-3106-3p Pan3 Ugt2a2 Foxp3 mmu-miR-3106-5p Oscar Etv1 Runx2 Cbl Or5m5 mmu-miR-7b-3p mmu-miR-208a-3p mmu-miR-376c-3p Evx1os Ptgs2
Glrx5 mmu-miR-376b-3p Chp1 Araf mmu-miR-3104-3p Or5h23 Ank1 Nr2f2 mmu-miR-376c-5p Synpo2l Cgref1 Mir5131 Heatr3 Olfr197 mmu-miR-449a-5p mmu-miR-449c-3p Egln2 mmu-miR-543-3p mmu-miR-216b-3p mmu-miR-3097-5p Slc25a21 mmu-miR-376a-5p mmu-miR-5624-5p Oscp1 Bbs10
Mir1899 Vdac3 mmu-miR-3107-3p mmu-miR-5621-3p Kcnk15 Calcr Ddx3x Taf11 Setd1b mmu-miR-376a-3p Hoxa2 Kdm8 Pcdhb20 mmu-miR-654-3p Or5h26 mmu-miR-670-3p Ino80b Tnfaip1 Ppp1cb Cdh11 Mir1898

Regulator: Nfatc1 (nuclear factor of activated T cells, cytoplasmic, calcineurin dependent 1)
